Term: brain stem
Species: Rattus norvegicus
Database: TISSUES (Jensen lab), knowledge channel; confidence from 1 to 5
Description: The part of the brain composed of the mesencephalon, pons, and medulla oblongata and connecting the spinal cord with the forebrain and cerebrum.
Identifier: BTO:0000146
Parent terms: part of brain
Child terms with annotated genes: midbrain (1); hindbrain (330); pons (1)
Aspect: BrendaTissueOBO
Further genes annotated only to more specific terms: 330

Genes annotated directly (3):
- Npffr1 (neuropeptide FF receptor 1): confidence 4, UniProtKB-RC
- Slc18a3 (solute carrier family 18 member A3): confidence 4, UniProtKB-RC
- Slc6a4 (solute carrier family 6 member 4): confidence 4, UniProtKB-RC
